Set: SEMA3F
Species: Homo sapiens
Database: Harmonizome dataset Pathway Commons Protein-Protein Interactions
Description: sema domain, immunoglobulin domain (Ig), short basic domain, secreted, (semaphorin) 3F. The semaphorins are a family of proteins that are involved in signaling. All the family members have a secretion signal, a 500-amino acid sema domain, and 16 conserved cysteine residues (Kolodkin et al., 1993 [PubMed 8269517]). Sequence comparisons have grouped the secreted semaphorins into 3 general classes, all of which also have an immunoglobulin domain. The semaphorin III family, consisting of human semaphorin III (SEMA3A; MIM 603961), chicken collapsin, and mouse semaphorins A, D, and E, all have a basic domain at the C terminus. Chicken collapsin contributes to path finding by axons during development by inhibiting extension of growth cones (Luo et al., 1993 [PubMed 8402908]) through an interaction with a collapsin response mediator protein of relative molecular mass 62K (CRMP62) (Goshima et al., 1995 [PubMed 7637782]), a putative homolog of an axonal guidance associated UNC33 gene product (MIM 601168). SEMA3F is a secreted member of the semaphorin III family.[supplied by OMIM, Mar 2008] (NCBI Entrez Gene Database, 6405)
Link: http://www.ncbi.nlm.nih.gov/gene/6405
Set type: interacting protein
Association: protein-protein associations from low-throughput or high-throughput protein-protein interaction data
Measurement: association by data aggregation

Genes (7):
NRP1 NRP2 SHBG SLC35G2 UBA1 UBC VEGFA
